N6-(1,2-dicarboxyethyl)AMP AMP-lyase (fumarate-forming) activity
Saccharomyces cerevisiae S288C, Gene Ontology annotations

Catalysis of the reaction: N6-(1,2-dicarboxyethyl)AMP = fumarate + AMP.

Identifier: GO:0004018
Parent terms: is a amidine-lyase activity
Aspect: molecular function
Evidence codes: IBA biological aspect of ancestor; IEA electronic annotation; IMP mutant phenotype; RCA reviewed computational analysis

Genes annotated directly (1):
- ADE13 (adenylosuccinase ADE13): enables, IMP PMID:5807803; IMP PMID:7896125; IEA; IBA; 8 more
